Phenotype: plate tap habituation variant
Species: Caenorhabditis elegans
Database: WormBase phenotype annotations
Description: Any variation in the decrease in a behavioral response to a repeated plate tap stimulus compared to control.
Identifier: WBPhenotype:0002469
Parent terms: is a habituation variant
Child terms with annotated genes: long term plate tap habituation variant (1)

Genes whose perturbation gives this phenotype (15):
- acp-2 (ACid Phosphatase family): (allele) WBPaper00041802
- adp-1: (allele) WBPaper00038487
- che-2 (WD_REPEATS_REGION domain-containing protein): (allele) WBPaper00038487
- crh-1 (CREB homolog crh-1): (allele) WBPaper00039821
- fax-1 (Nuclear hormone receptor family member fax-1): (allele) WBPaper00038487
- fsn-1 (F-box/SPRY domain-containing protein 1): (allele) WBPaper00048707
- glo-4 (X-linked retinitis pigmentosa GTPase regulator homolog): (allele) WBPaper00048707
- klp-15 (Kinesin motor domain-containing protein): (allele) WBPaper00038487
- mps-1 (MiRP K channel accessory Subunit): (allele) WBPaper00033073
- osm-6 (Intraflagellar transport protein 52 C-terminal domain-containing protein): (allele) WBPaper00038487
- R186.13 (ncRNA): (allele) WBPaper00033073
- rpm-1 (E3 ubiquitin-protein ligase rpm-1): (allele) WBPaper00048707
- shw-3 (BTB domain-containing protein): (allele) WBPaper00033073
- tax-2 (Cyclic nucleotide-binding domain-containing protein): (allele) WBPaper00038487
- tom-1 (Lethal giant larvae homologue 2 domain-containing protein;V-SNARE coiled-coil homology domain-containing protein): (allele) WBPaper00038487

Further genes annotated to more specific terms (1):
glr-1
